Cell type: Hematopoietic stem cell, Bone marrow, B-Acute Lymphoblastic Leukemia
Species: Mus musculus
Database: CellMarker 2.0
Cell Ontology: CL:0000037
Papers: Extensive Remodeling of the Immune Microenvironment in B-cell Acute Lymphoblastic Leukemia. Cancer cell 2020 (PMID 32470390)
Tissue: Bone marrow
Condition: B-Acute Lymphoblastic Leukemia

Marker genes (9):
- Hlf (HLF transcription factor, PAR bZIP family): experiment (PMID 32470390)
- Hoxa3 (homeobox A3): experiment (PMID 32470390)
- Hoxb2 (homeobox B2): experiment (PMID 32470390)
- Hoxb6 (homeobox B6): experiment (PMID 32470390)
- Kit (Kit proto-oncogene receptor tyrosine kinase): experiment (PMID 32470390)
- Klf1 (Kruppel-like transcription factor 1 (erythroid)): experiment (PMID 32470390)
- Meis1 (Meis homeobox 1): experiment (PMID 32470390)
- Mpl (Mpl proto-oncogene, thrombopoietin receptor): experiment (PMID 32470390)
- Vwf (Von Willebrand factor): experiment (PMID 32470390)
